# absent radius

Organism: Mus musculus (genes given as human orthologs)
Source: Harmonizome dataset MPO Gene-Phenotype Associations
Set type: phenotype
Association: gene-phenotype associations from phenotyping studies of knockout mice
Measurement: association by various assays depending on phenotype

Missing radius bone associated with congenital failure of development. (Human Phenotype Ontology, HP_0003974)

Genes (7):
- FGF10 (fibroblast growth factor 10)
- GLI3 (GLI family zinc finger 3)
- RDH10 (retinol dehydrogenase 10)
- RSPO2 (R-spondin 2)
- SP8 (Sp8 transcription factor)
- TFAP2A (transcription factor AP-2 alpha)
- TP63 (tumor protein p63)

Link: http://www.informatics.jax.org/searches/Phat.cgi?id=MP:0000553
